Organism: Mus musculus
Source: miEAA, miRWalk GO mature

microRNAs (13):
mmu-miR-136-5p, mmu-miR-15a-5p, mmu-miR-17-5p, mmu-miR-181a-5p, mmu-miR-19b-3p, mmu-miR-24-3p, mmu-miR-26a-5p, mmu-miR-297a-5p, mmu-miR-30e-5p, mmu-miR-340-5p, mmu-miR-34b-5p, mmu-miR-362-5p, mmu-miR-9-5p

microRNA set: GO0015693 magnesium ion transport
